Transcription factor: NFYC (nuclear transcription factor Y subunit gamma)
Species: Homo sapiens
Database: ChEA3 tissue library, endocrine glands
Content: genes co-expressed with the factor in samples of this tissue

Co-expressed genes (300):
UQCC4, ASL, ECH1, RPL7P8, WDR70, FAM3A, ELP5, RPSAP11, SAYSD1, EVA1B, RPL7AP26, RP11-500M8.7, H3C9P, LARGE2, MRPL38, HSPD1P2, HSD17B8, TTLL6, DALRD3, OXLD1, TREX2, XRCC6P1, MED31, CHID1, MRPL2,
SCO2, POLR2H, FABP7, RFNG, NHP2, STOML2, RPL36P18, BCL2L12, RP11-12M9.3, TSGA13, RPAP1, ISCA2, RP11-347C12.1, SNTG2, CUTA, NFYB, RP11-174O3.1, NAA16, NPM1P21, CTD-2318O12.1, GAPDHP73, TMEM9, HINT2, CA5BP1, PKIG,
SCAMP3, SLC7A9, URGCP-MRPS24, SPOUT1, CCDC60, PTRH2, PCED1A, TOE1, ST13P4, PAF1, MTCO1P18, MUC2, CLRN1, PABPC1L2A, GCDH, CHRM5, MRPS24, RPS7P12, TMEM79, RP11-706O15.8, CLCN3P1, APOM, PNMA8B, RGS3, ZDHHC19,
TUBA4B, RP11-242C24.2, RPL6P2, ACTG1P24, RP11-372E1.1, RPL3P5, MRM3, LBHD1, TOR1A, MZF1, BCS1L, SDSL, MRPS18B, FKBP1B, MRPL11, RASA4CP, EIF3LP1, SIAH3, FTLP10, CATSPER2P1, PSMC3IP, MTND4P16, TMEM53, TIMM10, SPDYE11,
MYL12AP1, EXOSC5, PPIAP25, RP11-234B24.6, CDK5RAP1, RP11-864N7.2, ST13P11, RP11-91A18.1, EIF6, HNRNPCP3, RP11-193H5.7, LRRIQ3, RFT1, AP000797.1, IL11RA, SPATC1L, DNPH1, CIDEB, OAF, HSPD1P9, SNRNP27, RP11-613C6.4, RPL9P2, ERHP1, LYPLA2P1,
HMGB1P10, INTS11, FRG1JP, STAG3L4, PNMA3, FXYD6, ATF7IP2, RP4-612C19.1, TSPYL3, RPS10P2, BOLA1, TBC1D25, MTND4P26, RP11-1023L17.2, RPL17P19, TRPM1, SERBP1P5, COPS6, PYY2, PHF7, AC005722.4, PSMA5, NDUFB11, SCN1A, STRA13,
C20orf96, SMIM20, TRMT112, CORT, HOXC4, RP11-552F3.12, NDUFS6, PTOV1, LRRC42, RP11-244J10.1, ZNF580, RNF40, HSPD1P7, LAMTOR4, MTCO1P15, ATF4P1, ATF4P2, AC073072.7, BRK1, RP11-54I5.1, RPL7P38, YWHAZP6, PDCL3P4, AEBP2, SSR4,
TWNK, ARHGAP1, HEXIM2, RP11-195F19.29, RP13-15M17.1, RP11-546B8.1, PTRH1, SDF2, NPM1P38, NLRP2B, THA1P, RBM34, CFC1B, IGLV3-15, LRWD1, MAGOHB, ADRA1D, RPL7AP6, VDAC1P1, PTGES3L-AARSD1, MTCO1P42, CFC1, C2orf78, UROD, AC007318.5,
RP11-455B2.9, RP11-361M4.1, XXBAC-BCX105D18.9, ATP5IF1, LRRC19, CFAP53, PFDN2, AC000089.3, UQCC6, PTRHD1, ACOT8, SPDYE12, EIF4A1P5, TMEM177, AP000344.4, RPL7P32, GPX7, AC009120.8, HNRNPA1P26, CCNB3, ATP5MC1P6, E2F6, CD72, RCE1, RP11-463O9.1,
PMPCB, PRXL2B, MRPL57, RPL15P18, RP11-549A6.1, STAMBP, CTD-3214H19.16, SPRN, VRTN, AL590762.6, PCIF1, DCUN1D5, PSMD4, PUF60, GYG2P1, TK1, DHRS4L1, COX7A1, TSPYL4, CTD-2550O8.7, RPS27P15, DAQB-143M3.10, RP11-549L6.2, RP11-106M7.4, SLC13A3,
HIGD1AP12, C17orf100, PSENEN, MED10, MTND1P15, ILF2P2, YWHABP2, RPS2P6, URAHP, NMRAL1, RP11-345J13.1, MTG1, SDHAF2, UQCC5, MDH2, CHCHD2, CTD-2161E19.1, SPDYE15, NUBP2, NOS2P3, METTL26, C2orf76, MRPL20, FUNDC2P2, CENPP,
SLC25A1, HIPK4, CTA-242H14.1, VAMP5, HEXD, ST3GAL6, HSP90AB6P, RMC1, NIT1, RPL5P4, RP11-386G11.11, MTHFD1P1, MAPK1IP1L, CLK2, HNRNPA1P6, PMF1, RPS4XP14, TMSB4Y, RPL23AP78, RP11-134K13.2, RPS2P24, PRDX3P2, YJU2, GAPDHP20, NAA10
